Organism: Schizosaccharomyces pombe
Source: Gene Ontology annotations
Aspect: cellular component
Evidence codes: EXP inferred from experiment; IBA biological aspect of ancestor; IEA electronic annotation; ISO sequence orthology; NAS non-traceable author statement

Genes annotated directly (12):
- rpp1 (RNA-binding RNA processing protein Rpp1): part of, EXP PMID:25401760; NAS PMID:25401760
- pop6 (protein Pop6): part of, NAS PMID:25401760; ISO
- pop8 (RNase P and RNase MRP subunit Pop8): part of, EXP PMID:25401760; NAS PMID:25401760; IEA; IBA
- pop100 (Rnase P/MRP subunit): part of, EXP PMID:25401760; NAS PMID:25401760; IEA; IBA
- rmp1: part of, EXP PMID:25401760; NAS PMID:25401760; IEA; IBA
- rpp21 (RNase MRP subunit): part of, EXP PMID:25401760; NAS PMID:25401760
- pop5 (Rnase P/MRP subunit Pop5): part of, EXP PMID:25401760; NAS PMID:25401760; IBA; IEA
- pop7 (Rnase P/MRP subunit Pop7): part of, EXP PMID:25401760; NAS PMID:25401760; IEA
- rpl701 (RNase MRP subunit, ribosomal protein L7-like Rpl701): part of, EXP PMID:25401760
- rpp40 (Rnase P subunit): part of, EXP PMID:25401760; IBA
- pop23 (Rnase P/MRP subunit): part of, EXP PMID:25401760; NAS PMID:25401760; IBA
- pop4 (Rnase P/MRP subunit): part of, EXP PMID:25401760; NAS PMID:25401760; IEA; IBA

GO term: ribonuclease MRP complex
A ribonucleoprotein complex that contains an RNA molecule of the snoRNA family, and cleaves the rRNA precursor as part of rRNA transcript processing. It also has other roles: In S. cerevisiae it is involved in cell cycle-regulated degradation of daughter cell-specific mRNAs, while in mammalian cells it also enters the mitochondria and processes RNAs to create RNA primers for DNA replication.
Identifier: GO:0000172
Synonyms: ribonuclease mitochondrial RNA processing complex; RNase MRP complex
Parent terms: is a sno(s)RNA-containing ribonucleoprotein complex; is a endoribonuclease complex
